Organism: Homo sapiens
Source: Enrichr library DepMap CRISPR GeneDependency CellLines 2023
Set type: genes whose CRISPR knockout reduces the fitness of a cancer cell line
Resource: https://depmap.org/

Genes (442):
LIG1, JMJD6, CYP27B1, DHODH, MAFG, PLEKHM1, NFE2L3, KBTBD2, CHKA, RAB13, SINHCAF, XRCC4, ADNP, ZDHHC11, DNAJB6, MAP2K2, GSDMD, UBAP2L, PPM1G, EFR3A, CBFB, WHAMM, JPH1, FBLIM1, ZFAND5,
CSH2, PRRC2A, TMSB10, KMT5B, NUDT16L1, NDUFA5, MED24, TMEM167A, ATP7A, ARPP19, TBC1D10C, MT1HL1, GNAQ, NT5DC2, SLC25A51, SLC39A10, UQCRB, PRDM10, FTCD, PHF12, FBXL6, PUS1, ZMYM3, ICMT, CIRSR,
TRIM61, MBD6, RSRC2, STAT5A, NRBF2, ADSS2, COX4I1, TYRO3, PSAT1, GPAT2, NPEPPS, CITED2, COA5, MPHOSPH8, SSH1, ZBTB7A, CAD, KRTAP4-8, TWF1, PCM1, LIMD2, MED19, AKTIP, SDHB, DNLZ,
ZNF425, MKRN1, TAF1D, APOC1, METTL15, FKBP1A, RNF40, OR6C6, NDUFS3, CABP4, RARS2, SLC25A28, ZEB2, PTMS, GLI4, NIPBL, DAZAP1, OR4K1, SERF2, HOXC4, ELOA, TMX2, OR4C46, HOXC10, PIK3R4,
SUZ12, USP24, FZD9, POLE3, IMPDH2, RNF103, PYM1, NDUFB4, SLC25A38, DFFB, LRRC37B, TRAPPC9, HOXD13, LACTB, RSAD1, UCN, RHPN1, GCN1, PYURF, C17orf58, PDS5A, KRTAP10-9, CEP131, MSI2, ATMIN,
PPA2, GAS1, YPEL1, PPIH, GOLGA8N, IGF1R, LUC7L2, LARP1, NIPAL2, PDXK, POLR1G, WASHC2C, ATP5MK, VKORC1L1, MED10, RAC3, CHTF18, CCNC, OLFML3, SLC3A2, MCMBP, SIGLEC11, HARS2, DICER1, ZNF593,
PGLS, PSTK, NWD1, PTCH2, RNF168, UBR5, OR2T2, DROSHA, C12orf56, TK1, MLX, DDX19A, LST1, EMSY, OR4N2, UBE2O, MBNL1, CHD3, KRTAP4-3, CYP2A13, MEIS1, GLRX5, RPIA, LAMTOR4, EMC4,
CIAO2A, MRPS18B, YTHDF2, RHBDF1, SPICE1, SMIM7, TOX4, ADRM1, HDAC8, SIMC1, IER3IP1, DPY30, CYC1, EMC1, ZACN, INS, SLC38A2, PRKRIP1, MTHFD1, RANBP3, PDCD6IP, HLA-C, PPM1D, CPAMD8, LSM12,
SLX9, ITM2B, COX5B, PCED1B, SLC25A10, SGPP1, TUBE1, KNTC1, RPRD1B, KIF14, SETD5, NR2C2AP, REV3L, TFAP4, CTXN1, AFMID, SLC25A22, CKS2, HNRNPR, CHTOP, TADA3, GOT2, TSC22D2, ATP5MC1, HAPLN2,
MDM2, PRCC, BAZ1B, NDUFV1, KAT7, TSPYL5, CIMIP2A, HNRNPA1L2, UBE3D, DNAJA1, MRGPRX3, BCS1L, ATIC, TRIM8, NDUFA6, CEP295, IGF2BP1, NAF1, POGZ, H3-3B, MPHOSPH6, SRSF5, NDUFB8, RANBP1, AP3S1,
P3H4, BRPF1, GART, LIAS, RAB6A, PDIA4, NASP, CCDC137, HNRNPA2B1, SMUG1, COPS9, MRE11, PROCA1, PTPRU, CEBPB, UXS1, SEMA6B, ARL6IP6, SAMD14, ESRRA, PDCD5, DEPDC1, IGLON5, PEF1, MICOS13,
MUC17, SLC29A2, SSH2, SEPHS2, RICTOR, MRPL17, SEPSECS, SETDB1, LGALS9B, NPB, COASY, VPS9D1, COX6C, TEDC2, RAB11A, H2AC25, EPOP, MRPL3, H2AC8, ISYNA1, CRTC3, UBE4B, KLHL11, HSP90AA1, PIAS1,
PSME2, RBM10, EIF4H, KRT33A, SETD2, NAMPT, ETV6, PFAS, PTBP1, TADA2A, TEDC1, SDHAF2, ITPK1, YJEFN3, PTP4A2, C2orf68, VPS53, CCDC88B, HIF1AN, FOXO3, PDSS1, SPPL2C, EEFSEC, CCDC142, SREK1,
SLC7A1, ZNF658, OTUD5, PCOLCE, GON4L, UBE2Z, NISCH, ATP23, YWHAG, COG2, ZDHHC18, KCNJ4, PSMB11, GCSH, FPGS, GOLGA6B, CDIN1, LLPH, PRPS1, NUTM2A, VTI1B, AKIRIN1, TAF5L, CFDP1, EPS8L3,
TDP2, TKT, LARP6, SCYL1, SBNO2, GLRX3, UQCC3, COMMD8, IRS2, COQ2, BCL2L2, CEP97, UMPS, FURIN, CPNE7, COG4, HOXB13, VOPP1, VMA21, TCERG1, MROH6, MTHFS, HJV, USE1, ABCB10,
MICOS10, ZFC3H1, H2AC21, MZT2A, ZMYND8, HSD17B12, FAM219A, RCC1L, SSBP3, DHRS1, PCDHGC3, NMNAT1, GSTM4, CIP2A, CNPY2, RHOF, CENPP, SUPT20H, POC1A, CTAGE9, RTN3, PDCL, OST4, GNG10, CNTROB,
WHR1, IMPA2, MRPS28, WDR26, RERG, CEACAM6, SLC19A3, HMGN1, CENPF, C1QTNF4, VPS29, XRCC1, FBXW12, SLC25A5, CENPX, LRRC37A3, UBQLN1, GPR132, MRPL50, ZMYM4, CLK2, ABHD11, UBE2J2, NDUFA8, ACD,
SIX1, DLX3, RASA4, MT1X, SLC20A1, BRCA2, MED15, REST, MRPL28, QRICH1, SFR1, SPIC, AQP7, LEMD2, CUL2, COX11, HIGD2A

Gene list: TC205
